Organism: Homo sapiens
Source: Enrichr library Rummagene signatures
Set type: gene sets mined from supplementary tables of open-access papers
Resource: https://rummagene.com/

Labelled up (216):
ACBD7, ACVR1, AGTR1, AKAP10, ALKBH5, ANGPT1, ANKRD46, ANKRD9, AREL1, ARF1, ARF6, ARMCX6, ARPC5, ASF1A, ASL, ASPH, ATG16L1, ATP8B1, BACH1, BCL10, BIRC5, BUB1, BUB3, CBL, CCDC3,
CCDC50, CCDC77, CCN1, CCN2, CCNC, CCT2, CD274, CDC25A, CENPO, CKAP2, CKB, CLCN4, CLIP4, CNKSR3, CNN3, CNOT7, COA5, COL9A3, CPA4, CPEB2, CRIM1, CYRIB, DDX41, DDX47, DESI1,
DGCR2, DIP2A, DIPK1B, DNAJB6, DUSP22, DUSP6, ECE2, ECT2, EDN1, EEF1A1, EEF1A1P5, EEF1A2, EIF4G2, EMD, ENAH, ERLIN1, ESCO2, F2RL2, F3, FERMT2, FGF2, FGGY, FJX1, FOXA1, GART,
GLMN, GOLPH3, GTF2H4, H1-10, HDAC7, HEXB, HIP1, HLTF, HNRNPA0, HOXB2, HOXB6, HSPG2, HYOU1, IK, ITGA2, ITGB1, JPH2, KDM6A, KIAA1671, KIF21A, KIFC1, KLF6, KPNA2, LGMN, LIMS2,
LMAN2L, LUM, LURAP1L, LYPD1, MAEA, MAP1LC3B, MAP1LC3B2, MAP3K20, MAPK1IP1L, MARCKS, MAT2B, MCM3AP, MED21, MINPP1, MTMR1, NEK2, NEK7, NFIB, NGF, NIF3L1, NIPAL3, NIPSNAP3A, NIPSNAP3B, NR1D2, NR2C2,
NR2F2, NSUN5, NSUN5P2, OR10AD1, PCNX4, PDE7A, PDIA4, PDIA6, PIK3CD, PLAGL1, PLEKHA5, PLEKHA7, PLXNA1, POLR2D, PPHLN1, PPM1A, PPM1B, PPP1R9A, PPP2R2A, PPP4C, PPP4R2, PPP4R3A, PRC1, PRKCA, PRP4K,
PRSS23, PSAT1, PTPN21, QKI, RAB23, RAI1, RALB, RBM14, RBM14-RBM4, RBM3, RBM39, RCAN3, REEP5, RELL1, RHNO1, RNF144B, RNF150, RYK, SAC3D1, SAMD4A, SEC16A, SEC23A, SEC24A, SFMBT1, SLC11A2,
SLC16A1, SLC39A10, SLC61A1, SLC9D1, SMNDC1, SMOC1, SOX3, SP140, SP140L, SPTBN1, STAG1, SUDS3, TANK, TASOR, TBC1D4, THAP1, THBS1, THRB, TIAL1, TMEM101, TMEM200A, TMPO, TPM1, TRAM2, TRIM8,
TSPYL4, TUBB2B, TXNDC16, UBASH3B, UGP2, UNG, USF2, USP40, UST, VRK3, WDR45B, WDR47, ZDHHC21, ZDHHC6, ZEB2, ZMPSTE24

Set: PMC5617412-oncotarget-08-61133-s002.xls-Diff Data CNN SC Vs Vec SG UP-Annotation
Study: PMC5617412
